mRNA guanylyltransferase activity
Homo sapiens, Gene Ontology annotations

Catalysis of the reaction: GTP + (5')pp-Pur-mRNA = diphosphate + G(5')ppp-Pur-mRNA; G(5')ppp-Pur-mRNA is mRNA containing a guanosine residue linked 5' through three phosphates to the 5' position of the terminal residue.

Identifier: GO:0004484
Synonyms: GTP:mRNA guanylyltransferase activity
Parent terms: is a RNA guanylyltransferase activity
Aspect: molecular function
Evidence codes: IBA biological aspect of ancestor; IDA direct assay; IEA electronic annotation

Genes annotated directly (1):
- RNGTT (RNA guanylyltransferase and 5'-phosphatase): enables, IDA PMID:9473487; IEA; IBA
